Collecting Duct Carcinoma of the Kidney
Homo sapiens, DisGeNET, all sources

UMLS: C1266044
Class: Neoplastic Process

Score 0.3 or more (128):
KRT7, ERBB2, TFE3, TP53, VHL, ACHE, ACY1, ALAD, ALDH1A1, ALK, ALOX5, ALOX12B, ANXA4, APAF1, BIRC5, APRT, BCHE, CAPG, CASP2, SCARB1, CNN2, CRABP1, CRYAB, CTSB, CTSD,
DAPK1, EEF2, EPAS1, FLT1, MTOR, GJB1, GRB7, GSTM1, GSTP1, GSTT1, HARS1, HSPA9, HSPB1, HSPD1, IFNA2, IL4R, IL6, IL6R, IL13, KCNMA1, KRT8, KRT32, L1CAM, LDHB, M6PR,
MET, MITF, MUC4, NF2, OGG1, PEBP1, PAK1, PDHB, PGK1, PIK3CA, POMC, PRCC, PTEN, PTGS2, PVALB, RELA, RYR1, SFRP2, SLC2A1, SLC5A3, SOD2, ELOC, HNF1A, HNF1B, TGM2,
TSC1, MLLT10, KDM5C, BAP1, TAGLN2, UNC5C, CRADD, TNFSF10, FPGT, INPP4B, RPL14, ADIPOQ, ZNF536, KEAP1, CUL7, NDRG1, CPQ, BTG3, AKAP13, RNF139, PDXDC1, SYNE2, PRAME, YIPF3, PNKD,
SETD2, SHANK1, LRP1B, TET2, PBRM1, PIDD1, AP5M1, FMN2, SPTBN4, AHNAK, BIRC7, LMAN2L, CARD11, SLC49A4, NAV3, ZNF765, NLRP12, ZNF804A, CSMD3, LRRK2, ASB15, DNHD1, FAAH2, FLCN, OR4C13,
VMO1, MSGN1, FAM111B

Score below 0.1, mostly text-mined (34):
- CD274 (CD274 molecule)
- SMARCB1 (SWI/SNF related BAF chromatin remodeling complex subunit B1)
- CDKN2A (cyclin dependent kinase inhibitor 2A)
- MME (membrane metalloendopeptidase)
- VIM (vimentin)
- AKT1 (AKT serine/threonine kinase 1)
- BTC (betacellulin)
- DES (desmin)
- FH (fumarate hydratase)
- GEM (GTP binding protein overexpressed in skeletal muscle)
- PRMT1 (protein arginine methyltransferase 1)
- IL2 (interleukin 2)
- KIR2DL3 (killer cell immunoglobulin like receptor, two Ig domains and long cytoplasmic tail 3)
- KIR3DL1 (killer cell immunoglobulin like receptor, three Ig domains and long cytoplasmic tail 1)
- KRT19 (keratin 19)
- LAMB3 (laminin subunit beta 3)
- MGAT3 (beta-1,4-mannosyl-glycoprotein 4-beta-N-acetylglucosaminyltransferase)
- MUC1 (mucin 1, cell surface associated)
- ENPP3 (ectonucleotide pyrophosphatase/phosphodiesterase 3)
- SDHB (succinate dehydrogenase complex iron sulfur subunit B)
- SI (sucrase-isomaltase)
- VCL (vinculin)
- VDR (vitamin D receptor)
- GDF5 (growth differentiation factor 5)
- MGAM (maltase-glucoamylase)
- FEZ1 (fasciculation and elongation protein zeta 1)
- MTMR11 (myotubularin related protein 11)
- AMACR (alpha-methylacyl-CoA racemase)
- SLC7A11 (solute carrier family 7 member 11)
- MPPE1 (metallophosphoesterase 1)
- KAT8 (lysine acetyltransferase 8)
- MIR122 (microRNA 122)
- UCA1 (urothelial cancer associated 1)
- H3P10 (H3 histone pseudogene 10)
